Set: CDC14B
Species: Homo sapiens
Database: Harmonizome dataset DEPOD Substrates of Phosphatases
Description: cell division cycle 14B. The protein encoded by this gene is a member of the dual specificity protein tyrosine phosphatase family. This protein is highly similar to Saccharomyces cerevisiae Cdc14, a protein tyrosine phosphatase involved in the exit of cell mitosis and initiation of DNA replication, which suggests the role in cell cycle control. This protein has been shown to interact with and dephosphorylates tumor suppressor protein p53, and is thought to regulate the function of p53. Alternative splice of this gene results in 3 transcript variants encoding distinct isoforms. [provided by RefSeq, Jul 2008] (NCBI Entrez Gene Database, 8555)
Link: http://www.koehn.embl.de/depod/showp.php?gene=CDC14B
Set type: phosphatase
Association: substrate-phosphatase associations from curation of literature and protein informatics databases
Measurement: association by data aggregation

Genes (9):
- CDC25A (cell division cycle 25A)
- CDC25B (cell division cycle 25B)
- CDC25C (cell division cycle 25C)
- FZR1 (fizzy and cell division cycle 20 related 1)
- KMT5A (lysine methyltransferase 5A)
- MAPK6 (mitogen-activated protein kinase 6)
- SIRT2 (sirtuin 2)
- SKP2 (S-phase kinase associated protein 2)
- TP53 (tumor protein p53)
